Organism: Homo sapiens
Source: Enrichr library DisGeNET
Set type: genes associated with a disease
Resource: https://www.disgenet.org

Genes (14):
ARG1, DSG4, DSP, EIF2AK4, GABPA, GTF2H5, KRT71, KRT74, KRT75, KRT80, LPAR6, NFE2L2, OVOL2, SHOC2

Gene set: Hair Diseases
